# Chiasma

Organism: Homo sapiens
Source: Harmonizome dataset COMPARTMENTS Text-mining Protein Localization Evidence Scores 2025
Set type: cellular component
Association: protein-cellular component associations from automated text-mining of biomedical literature
Measurement: association by text-mining

A connection formed between chromatids, visible during meiosis, thought to be the point of the interchange involved in crossing-over. (Gene Ontology, GO_0005712)

Genes (767):
SPO11, RNF212, MSH4, REC8, CNTD1, HFM1, POMC, PRL, MSH5, SYCP3, CCNB1IP1, SYCP1, SMC1B, MUS81, MOG, MLH1, FANCM, SLC38A8, PRDM9, HORMAD1, RAD51, SLC39A1, MLH3, ESPL1, SHOC1,
STAG3, IGF1, SMC3, TEX11, RAD21L1, RAD21, NF1, REC114, HORMAD2, PDS5A, OTP, SST, SYCE1, EME1, VAX1, ADARB1, MEI4, OPN4, IHO1, TEX12, SGO2, NLRP3, TBX19, MEN1, RAD50,
ANKRD31, AURKB, FBF1, HID1, RNF212B, GPR143, AURKAIP1, RECQL4, PXDNL, PXDN, OXT, WAPL, CENPA, INS, RREB1, SYCE2, SUN1, RMI1, PMEPA1, HESX1, SKIC8, OTX2, GNRH1, H1-6, SMC1A,
MEIKIN, GFAP, NKX2-1, SIX6, GHRH, TRIP13, SYCP2, UNC119, SLX4, PAX6, ATRX, MSH3, SGO1, NCAPD3, TRH, H3-3B, KIAA1549, BMP7, ATM, GHR, BLM, H3-5, H3C7, H3-7, H3C13,
H3-4, CRH, MEI1, PRG2, FIGNL1, FOXB1, NIPBL, H2AX, TOP3A, GEN1, OLIG2, NPY, EXO1, SLX1A, RBBP8, SYP, PRR19, CENPS-CORT, SIM1, PPIE, GPR101, DNTT, SMC5, SFTPA2, SFTPA1,
FRMD7, SSTR5, PLEKHH1, CDCA5, KISS1, MND1, BRAF, SIX3, ISL1, CHEK2, POTEF, PLK2, CD68, NKX2-2, SHH, CD151, SMC6, RAD51C, SERPINA2, AGRP, AIF1, RPRML, PER2, CDK2, TIGD1,
SYCE3, RBFOX3, PTTG1, FOS, TP53, BMAL1, GHRL, RTEL1, PDS5B, CETN3, GH1, SEMA3A, HCRT, OSCAR, POU4F1, NKX1-1, MGMT, GGA1, CARTPT, HMX3, MSH2, MEIOB, LGALS4, PTTG2, SPATA22,
MSH6, CPAMD8, BDNF, BRCA1, CSRP1, BRCA2, GAPDH, FSHB, ACE, CETN2, TH, KCTD19, PMCH, SH2D3C, LHX9, TEX15, CDC7, GCG, ZP3, GGA2, CALB2, DBF4, SOX3, SSTR2, ESX1,
EPRS1, CDC5L, NEFL, AGO4, LEP, OCA2, KISS1R, TAC3, SOX10, LIG4, GNB1L, PER3, NF2, CNTF, IL6, GH2, CCNDBP1, NKX1-2, CSH1, TYR, TFPI, BUB1, IL1B, NTN1, TRIM26,
MCM9, OPA3, H2BC21, CASP3, SLC45A2, ZIM2, H2AC20, H2AC19, RPA3, SPIDR, USP26, CLOCK, PDYN, CSH2, ESR1, GCNA, SPG7, GNRHR, CD1E, IDH1, KANSL1, MYRF, FOXG1, DPYSL5, MPO,
ACOT7, IGFBP3, UBXN11, CD1B, RAX, FGF8, NR1D1, CD34, FTL, TERB1, CLEC3B, RAD51B, STRA8, FOXD1, GAD1, ESCO1, CYP19A1, PLK1, ERCC1, PGR, INCENP, KATNIP, AURKC, ZIM3, NCAPH,
ENO2, RECQL, NSMCE4A, CD1D, FIGN, TNF, MCM8, SLC39A14, GLP1R, NCAPG2, CRY2, TG, GPR151, CRY1, ADCYAP1, GPR139, MAU2, ZMYND15, LRMDA, CLDN5, FYCO1, CD1C, STAG2, IGSF1, PVALB,
PRTN3, PCNA, PAX2, SMC4, TACR3, CAMKMT, H2BK1, H2BW1, H2BC12L, H2BW2, NR5A1, H2BC13, H2BC18, TFAP2D, H2BC14, H2BC17, H2BC26, H2BC9, DNAH8, HASPIN, GNAS, TYRP1, GGNBP2, H2BC15, H2BC3,
H2BC11, AURKA, NGF, AQP9, H2BC12, HSF2BP, TRHR, SYN3, LHX6, FANCD2, PMS1, H2BC1, H2BC4, DRD2, H2BC5, TOP2A, KIT, CDK1, PECAM1, SPG21, SYN2, PIWIL4, MAP2K1, HS6ST1, SSTR1,
NPTX2, THRB, ATOH7, CD8A, SFR1, USP8, TAC1, LHX4, AKT1, GAP43, SNED1, NKX6-2, CALB1, NANOS2, GJB6, TSHB, LHX5, RNF7, NES, H2AZ1, PRDM16, GBX2, CCNL2, RMI2, SLCO2A1,
OR2J2, ALLC, POU1F1, AANAT, KIF2C, RAD9A, RPRM, SYN1, ZGLP1, PIWIL1, MEIOSIN, STH, RAD52, PRLHR, ZER1, POU4F2, ARHGAP9, GLI1, PRKAR1A, RAD18, HUS1, OR14J1, AGAP4, RBL2, XRCC6,
GHRHR, SLC44A3, MTOR, TIMELESS, CD274, VCF2, PRLH, EMX2, SOHLH1, HSD3B1, CDC20, CTLA4, SEMA3F, CTNNA1, OCLN, SRY, ITK, RECQL5, NPPC, CHGA, CD207, VSX2, SMARCB1, MDC1, RHOD,
PDGFRA, ESR2, IFT81, GALC, ARTN, NEUROG1, OXTR, HELB, PLAGL1, SWI5, CARD16, PROK2, ZNF98, KIF4A, BUB1B, CFLAR, PAX4, MYC, RAB3GAP2, CRHR1, TJP1, SPRTN, AMH, WFS1, SOX2,
WNT8B, BCL2, XRCC3, GALP, CTNNB1, PIK3CA, NR3C1, GPSM3, AGGF1, LMX1A, SFI1, TMTC1, KLK6, NLN, SLC12A3, LHX1, PHGDH, MAPK3, POU3F3, XRCC5, NBAS, SPATA16, SETD1A, LPA, SNCG,
HELQ, TBR1, SLC17A6, ERCC4, AVPR2, FGFR1, PDZD4, IGLL5, LMX1B, CENPC, LHB, HLA-DRB1, SIM2, PIK3CG, NPVF, CETN1, SLC24A5, CDKN2A, TSEN2, GDF9, HPS5, FGF13, HLA-DRB3, DACT2, NR4A2,
DRAXIN, SP8, NPAS2, PRSS3, ZIC2, HPS6, CD4, RPA4, PDE6B, TPO, XPNPEP1, GPT, AGO1, NDC80, ASCL1, ARAP3, DENND2B, ESCO2, MAD2L2, EDNRB, DDI2, INA, TNS3, AGAP9, NCAPD2,
TBC1D20, IFNB1, ACAA1, BIN2, DLX5, L1CAM, CD59, CTCF, NTS, BIN3, POLM, EGFR, KLHL10, AREG, ZNF431, TERF1, RANBP3, PTRH2, LHX3, CSF3, LINGO1, PNMA2, GJC2, PTPRC, PRKDC,
CNTNAP2, ELAVL3, H2AZ2, CDKN1B, GAD2, TEDDM1, PAICS, NSMCE2, CCNB1, TGFB1, C4BPA, SNX3, BCAS1, APP, S100B, DCAF17, IL10, DDX18, FGF10, ITGAM, RAD17, GNS, DLK1, NCAM1, KRT7,
NANOS1, BLOC1S5, RAD51D, SYCE1L, FGF17, LRRIQ3, ALPP, CLSTN1, OTOR, PIK3CB, ANKLE1, MAB21L4, VIPR2, SHBG, UNC79, HSD11B2, SLC4A9, CENPX, PLPPR3, SLC1A2, AGK, TOPBP1, PCGF3, UNC5A, PLP1,
EDRF1, HS2ST1, PDIK1L, CDCA8, ZNF718, DCPS, HR, ZPR1, USP9Y, CHMP2A, TFG, TUB, SPMAP2, AGXT, PDGFRB, XRCC2, FERMT1, NTSR1, NECTIN1, IDH2, CREB1, H4C15, PRCP, ARHGAP29, SLC25A46,
SIX1, RTN4R, SIRT1, DAZL, ZNF438, NPIPB11, DBX1, CHEK1, FRG2C, BRINP3, TMEM11, SIRT2, NTRK1, MRS2, FHDC1, PROKR2, GLB1, PPP4C, DNA2, CA2, KRTAP9-2, DES, TBX3, OPN3, TBL1X,
MAPT, PRM2, FANCG, RAB3GAP1, TPRX1, ENC1, CDC27, KCTD11, FSHR, CCL2, NEK1, ZFYVE26, DDX3Y, LANCL3, PDCD1, ZC2HC1A, NTRK2, ADA, PLAT, H1-0, NSMF, PITX2, ZNF595, ZNHIT3, KASH5,
CD302, CRYBB3, CCDC13, PTGDS, HLA-DQA1, SLC6A4, TERT, TRAF7, WSCD1, MMP1, CPLX1, DDX4, TBX1, CSPG4, RBFOX1, SLC26A8, PTEN, DMRT1, MEIS2, PROP1, RTRAF, RHOJ, EOMES, FTCDNL1, EID3,
ZMYM6, EPHB3, GNAT2, PHC3, CDK20, CD2BP2, PLXNC1, CKB, PLEKHG5, RBPMS, ATRIP, DPYSL2, DNAJC22, PLXNA4, MCM7, NEFH, DYNC1H1, RCVRN, CDIPT, ANKFN1, RBMY1D, VAX2, ENO1, ANKRD36C, APEH,
WSCD2, INSR, OLIG1, LGI1, LVRN, FANCE, SDC1, ZIC5, VWF, DBH, CCM2, GRSF1, CATSPER1, ARNT2, RNF32, EGF, PEPD, SSTR3, FOXA1, LOC102724428, SEC14L2, MAJIN, GABRA1, FGF3, SLC15A1,
RNASE11, FGF7, BRCC3, CHTF8, FGF5, CCDC18, MC4R, PAGE2, EFNA5, STAT3, RBP3, ECEL1, CNGA3, H4C7, JUN, SMIM44, FMR1

Link: http://amigo.geneontology.org/amigo/term/GO:0005712
